Relations of Homo sapiens GOT2 in curated interaction databases, through Pathway Commons

GOT2 interacts with ABAT (BioGRID) [PMID 35831314]; ACOT7 (BioGRID) [PMID 35008187]; ADH5 (BioGRID) [PMID 35831314]; AGR2 (BioGRID) [PMID 30575818]; AIFM1 (BioGRID) [PMID 31536960]; AKT1 (IntAct) [PMID 15581622]; ALDH4A1 (BioGRID) [PMID 35831314]; ANXA1 (BioGRID) [PMID 35831314]; APBB1 (IntAct) [PMID 24284412]; APCS (IntAct/BioGRID) [PMID 21900206]; ARF6 (IntAct) [PMID 17353931]; ATF1 (BioGRID) [PMID 25192599]; ATG5 (IntAct) [PMID 17353931]; BCAR3 (IntAct) [PMID 17353931]; BCL6 (BioGRID) [PMID 35008187]; BIRC3 (BioGRID) [PMID 30948266]; BLVRA (IntAct) [PMID 15581622]; BRD3 (BioGRID) [PMID 30554943]; CALR (BioGRID) [PMID 24981860]; CCL21 (IntAct/BioGRID) [PMID 21900206]; CCNA1 (IntAct) [PMID 17353931]; CD274 (BioGRID) [PMID 32941674]; CDC34 (BioGRID) [PMID 29564676]; CDK2 (IntAct/BioGRID) [PMID 17353931, 21319273]; CEP135 (IntAct) [PMID 35709258].
GOT2 interacts with CFL1 (BioGRID) [PMID 31536960]; CFTR (IntAct) [PMID 29924966, 36012204]; COPS5 (BioGRID) [PMID 31950832]; COX17 (BioGRID) [PMID 31536960]; CTNNBIP1 (IntAct/BioGRID) [PMID 17353931]; CTSS (BioGRID) [PMID 35831314]; CUL7 (BioGRID) [PMID 24711643]; DAG1 (IntAct) [PMID 30914516]; E2F4 (BioGRID) [PMID 35253629]; EIF1B (IntAct) [PMID 17353931]; ENO1 (BioGRID) [PMID 31536960]; EPB41 (IntAct) [PMID 17353931]; EWSR1 (BioGRID) [PMID 29884807]; EZH2 (BioGRID) [PMID 36517590]; FAH (BioGRID) [PMID 26344197]; FGD5 (BioGRID) [PMID 33762435]; FTSJ1 (IntAct) [PMID 17353931]; FUS (BioGRID) [PMID 25192599]; GAPDH (IntAct/BioGRID) [PMID 21900206]; GH1 (IntAct) [PMID 17353931]; GLRX (IntAct/BioGRID) [PMID 21900206]; GLUD1 (HPRD) [PMID 3997814]; GPI (BioGRID) [PMID 26344197, 35831314]; GYG1 (BioGRID) [PMID 26344197]; HADH (BioGRID) [PMID 31536960].
GOT2 interacts with HDAC5 (BioGRID) [PMID 21081666]; HDAC6 (BioGRID) [PMID 35676659]; HLA-B (IntAct) [PMID 17353931]; HLA-C (IntAct) [PMID 17353931]; HSPA8 (BioGRID/HPRD) [PMID 7559589, 32687490]; JUN (IntAct) [PMID 25609649]; KYAT3 (BioGRID) [PMID 26344197]; LOXL2 (BioGRID) [PMID 31409639]; LYPLAL1 (BioGRID) [PMID 35831314]; MAP2K2 (IntAct/BioGRID) [PMID 32707033]; MAP3K7 (IntAct/BioGRID) [PMID 32707033]; MAPT (IntAct) [PMID 35063084]; MB (BioGRID) [PMID 35831314]; MCC (IntAct) [PMID 17353931]; MDH2 (BioGRID/HPRD) [PMID 2899080, 24981860, 31536960]; MEPCE (BioGRID) [PMID 29845934]; METTL14 (IntAct/BioGRID) [PMID 29507755]; MPG (IntAct/BioGRID) [PMID 17353931]; MYC (BioGRID) [PMID 29467282]; MYDGF (BioGRID) [PMID 35831314]; MYLK (IntAct/BioGRID) [PMID 32707033]; NBR1 (BioGRID) [PMID 33545068]; NDUFV1 (BioGRID) [PMID 35831314]; NIT2 (BioGRID) [PMID 35831314]; NQO1 (BioGRID) [PMID 35831314].
GOT2 interacts with NTRK1 (BioGRID) [PMID 25921289]; PACSIN3 (IntAct) [PMID 17353931]; PAFAH1B1 (BioGRID) [PMID 37689310]; PAK2 (IntAct) [PMID 17353931]; PARP1 (BioGRID) [PMID 35013556]; PC (HPRD) [PMID 8349677]; PEBP1 (BioGRID) [PMID 35831314]; PHOSPHO1 (IntAct/BioGRID) [PMID 28330616]; PIN1 (BioGRID) [PMID 35831314]; POR (IntAct) [PMID 15581622]; PPIB (BioGRID) [PMID 24981860]; PPP1CA (IntAct) [PMID 25593058]; PRDX5 (BioGRID) [PMID 31536960]; PREPL (BioGRID) [PMID 27499296]; PRKAB1 (IntAct) [PMID 17353931]; PRKCZ (IntAct/BioGRID) [PMID 32707033]; PRKD2 (IntAct/BioGRID) [PMID 32707033]; PRKN (BioGRID) [PMID 35256949, 35509820]; PSMD14 (BioGRID) [PMID 35530310]; PSMD4 (BioGRID) [PMID 12601813]; PTGR1 (BioGRID) [PMID 26344197]; RAB11B (BioGRID) [PMID 31536960]; RBM39 (BioGRID) [PMID 28302793]; RFK (BioGRID) [PMID 35831314]; RIPK4 (IntAct/BioGRID) [PMID 32707033].
GOT2 interacts with SEC14L2 (BioGRID) [PMID 35831314]; SEPTIN9 (BioGRID) [PMID 30975701]; SHOC2 (IntAct/BioGRID) [PMID 31980649]; SMARCB1 (IntAct) [PMID 30108113]; TARDBP (BioGRID) [PMID 29715546]; THEM4 (BioGRID) [PMID 35831314]; THOC7 (IntAct/BioGRID/HPRD) [PMID 16169070]; TKT (BioGRID) [PMID 35831314]; TNIK (IntAct) [PMID 17353931]; TNIP2 (BioGRID) [PMID 27609421]; TPI1 (BioGRID) [PMID 35831314]; TRIM67 (BioGRID) [PMID 36215168]; TXN (BioGRID) [PMID 31536960]; TXNDC12 (BioGRID) [PMID 31536960]; U2AF2 (BioGRID) [PMID 26641092]; USP53 (BioGRID) [PMID 35654790]; VCP (BioGRID) [PMID 35562734]; VDAC1 (IntAct) [PMID 17353931]; ZDHHC6 (IntAct/HPRD) [PMID 16169070]; ZMYND11 (IntAct/BioGRID) [PMID 24981860].